# glucosyltransferase activity

Organism: Xenopus laevis
Source: Gene Ontology annotations
Aspect: molecular function
Evidence codes: IEA electronic annotation

Catalysis of the transfer of a glucosyl group to an acceptor molecule, typically another carbohydrate or a lipid.

Genes annotated directly (1):
- gba1.L (glucosylceramidase beta 1 L homeolog): enables, IEA

Further genes annotated to more specific terms (15):
alg10.L, alg10.S, alg5.L, alg5.S, alg6.L, alg6.S, gyg1.L, gyg1.S, gyg2.L, gys1.L, ugcg.L, ugcg.S, uggt1.L, uggt2.L, uggt2.S

Identifier: GO:0046527
Parent terms: is a hexosyltransferase activity
Child terms with annotated genes: dolichyl-phosphate-glucose-glycolipid alpha-glucosyltransferase activity (4); alpha-1,4-glucan glucosyltransferase (NDP-glucose donor) activity (1); UDP-glucosyltransferase activity (11)
